neuropeptide signaling pathway
Gallus gallus, Gene Ontology annotations

A G protein-coupled receptor signaling pathway initiated by a neuropeptide binding to its receptor on the surface of a target cell, and ending with the regulation of a downstream cellular process.

Identifier: GO:0007218
Synonyms: neuropeptide signalling pathway
Parent terms: is a G protein-coupled receptor signaling pathway
Child terms with annotated genes: galanin-activated signaling pathway (2)
Aspect: biological process
Evidence codes: IBA biological aspect of ancestor; IDA direct assay; IEA electronic annotation; TAS traceable author statement

Genes annotated directly (4):
- NMU (neuromedin U): involved in, IDA PMID:29288685
- P83308: involved in, TAS PMID:6137771
- NMUR1 (neuromedin U receptor 1): involved in, IDA PMID:21878335; IDA PMID:29288685; IBA; IEA
- NMUR2 (neuromedin U receptor 2): involved in, IDA PMID:21878335; IDA PMID:29288685; IBA; IEA

Genes annotated directly: involved in, IEA (28):
- BRS3 (bombesin receptor subtype 3)
- GLRA1 (glycine receptor alpha 1)
- GLRB (glycine receptor beta)
- GNAI1 (G protein subunit alpha i1)
- GPR139 (G protein-coupled receptor 139)
- GPR143 (G protein-coupled receptor 143)
- GPR171 (G protein-coupled receptor 171)
- GPR37 (G protein-coupled receptor 37)
- GPR83 (G protein-coupled receptor 83)
- HCRT (hypocretin neuropeptide precursor)
- HCRTR2 (hypocretin receptor 2)
- LOC121106457 (P2Y purinoceptor 1-like)
- MC1R (melanocortin 1 receptor)
- MC2R (melanocortin 2 receptor)
- MC3R (melanocortin 3 receptor)
- MC4R (melanocortin 4 receptor)
- MC5R (melanocortin 5 receptor)
- NPS (neuropeptide S)
- NPSR1 (neuropeptide S receptor 1)
- NPY5R (neuropeptide Y receptor Y5)
- NPY6R (neuropeptide Y receptor Y6)
- OPRM1 (opioid receptor mu 1)
- PRLHR2 (prolactin releasing peptide receptor-like)
- PRLHRL (prolactin releasing hormone receptor)
- PROKR1 (prokineticin receptor 1)
- RAPGEF2 (Rap guanine nucleotide exchange factor 2)
- SCG5 (secretogranin V)
- SORL1 (sortilin related receptor 1)

Genes annotated directly: involved in, IEA; IBA (7):
GRP, MCHR1, NMB, NPVF, PDYN, PENK, PNOC

Genes annotated directly: involved in, IBA (32):
AGRP, CCKBR, CYSLTR1, CYSLTR2, GAL, GALR1, GALR1L, GPR1, GPR149, GPR19, GPR83L, LOC100859173, LOC101747873, LOC121110414, MCHR2, NPBWR1, NPBWR2, NPPA, NPY, NPY1R, NPY2R, NPY4R2, NPY7R, OPRD1, OPRK1,
OPRL1, PRLHR, PYY, SSTR3, SSTR5, UTS2R, UTS2RL1

Genes annotated directly: involved in, IBA; IEA (6):
ADCYAP1, LOC121111891, NPFFR1, NPFFR2, NTS, NTSR1

Further genes annotated to more specific terms (2):
GALR2, GALR3
